Organism: Escherichia coli K-12
Source: Gene Ontology annotations
Aspect: biological process
Evidence codes: EXP inferred from experiment; IBA biological aspect of ancestor; IMP mutant phenotype

Genes annotated directly (1):
- satP (acetate/succinate:H(+) symporter): acts upstream of or within, EXP PMID:23844911; IMP PMID:23844911 | involved in, IBA

Further genes annotated to more specific terms (1):
actP

GO term: acetate transmembrane transport
The process in which acetate is transported across a membrane. Acetate is the 2-carbon carboxylic acid ethanoic acid.
Identifier: GO:0035433
Synonyms: acetate membrane transport
Parent terms: is a acetate transport; is a carboxylic acid transmembrane transport
Child terms with annotated genes: plasma membrane acetate transport (1)
